Gene list: Alveolar Epithelial Type 2 CL0002063
Species: Homo sapiens
Database: Enrichr library Azimuth Cell Types 2021
Set type: marker genes of a cell type
Resource: https://azimuth.hubmapconsortium.org/

Genes (13):
ABCA3, CLDN1, GPRC5A, LAMP3, LPCAT1, MAP7D1, NAPSA, SFTPA1, SFTPA2, SFTPB, SFTPC, SFTPD, SLC34A2
